Organism: Homo sapiens
Source: Harmonizome dataset DisGeNET Gene-Disease Associations
Set type: disease
Association: gene-disease associations curated from genetic association studies
Measurement: genetic association by data aggregation from genome-wide association and other genetic association studies

Genes (20):
- MAPK8 (mitogen-activated protein kinase 8)
- SLC2A1 (solute carrier family 2 member 1)
- ZNF236 (zinc finger protein 236)
- LEP (leptin)
- PIK3R1 (phosphoinositide-3-kinase regulatory subunit 1)
- HAVCR2 (hepatitis A virus cellular receptor 2)
- TRIB3 (tribbles pseudokinase 3)
- PPARG (peroxisome proliferator activated receptor gamma)
- APOC3 (apolipoprotein C3)
- SPX (spexin hormone)
- RETN (resistin)
- WDHD1 (WD repeat and HMG-box DNA binding protein 1)
- LCAT (lecithin-cholesterol acyltransferase)
- LMNA (lamin A/C)
- HSD11B1 (hydroxysteroid 11-beta dehydrogenase 1)
- TXNIP (thioredoxin interacting protein)
- INSR (insulin receptor)
- MCHR1 (melanin concentrating hormone receptor 1)
- ADIPOQ (adiponectin, C1Q and collagen domain containing)
- IGFBP1 (insulin like growth factor binding protein 1)

Gene set: Insulin Resistance In Diabetes
Link: https://www.disgenet.org/browser/0/1/0/C0342335
